# negative regulation of T cell proliferation

Organism: Bos taurus
Source: Gene Ontology annotations
Aspect: biological process
Evidence codes: IBA biological aspect of ancestor; IEA electronic annotation; ISS sequence or structural similarity

Any process that stops, prevents or reduces the rate or extent of T cell proliferation.

Genes annotated directly (2):
- CEBPB (CCAAT enhancer binding protein beta): involved in, IEA; ISS
- VSIG4 (V-set and immunoglobulin domain containing 4): involved in, IEA; IBA

Genes annotated directly: involved in, IEA (11):
- CD274 (CD274 molecule)
- GLMN (glomulin, FKBP associated protein)
- VTCN1 (V-set domain containing T cell activation inhibitor 1)
- DLG5 (discs large MAGUK scaffold protein 5)
- SDC4 (syndecan 4)
- FOXJ1 (forkhead box J1)
- IL4I1 (interleukin 4 induced 1)
- PDCD1LG2 (programmed cell death 1 ligand 2)
- TNFRSF21 (TNF receptor superfamily member 21)
- FOXP3 (forkhead box P3)
- GPNMB (glycoprotein nmb)

Genes annotated directly: involved in, IBA (5):
- LOC507201 (phospholipase A2, group IIA (platelets, synovial fluid))
- ARG1 (arginase 1)
- PLA2G2D3 (calcium-dependent phospholipase A2 PLA2G2D3)
- PLA2G5 (phospholipase A2 group V)
- LOC615045 (phospholipase A2, membrane associated)

Further genes annotated to more specific terms (11):
ARG2, BMP4, IHH, LAPTM5, LGALS9, PRKAR1A, RC3H1, SCRIB, TMEM131L, TWSG1, VSIR

Identifier: GO:0042130
Synonyms: down regulation of T cell proliferation; down-regulation of T cell proliferation; downregulation of T cell proliferation; negative regulation of T lymphocyte proliferation; negative regulation of T-cell proliferation; negative regulation of T-lymphocyte proliferation
Parent terms: is a regulation of T cell proliferation; is a negative regulation of lymphocyte proliferation; is a negative regulation of T cell activation
Regulates: negatively regulates T cell proliferation
Child terms with annotated genes: negative regulation of immature T cell proliferation (3); negative regulation of activated T cell proliferation (6); negative regulation of alpha-beta T cell proliferation (5)
